Organism: Mus musculus
Source: DIANA-TarBase v9

Targets supported by HITS-CLIP (4):
- Cct5 (chaperonin containing TCP1 subunit 5)
- Atg16l1 (autophagy related 16 like 1)
- Tigar (Trp53 induced glycolysis regulatory phosphatase)
- Dnmt1 (DNA methyltransferase 1)

microRNA: mmu-miR-7078-5p
